# pseudopodium assembly

Organism: Mus musculus
Source: Gene Ontology annotations
Aspect: biological process
Evidence codes: ISO sequence orthology

The assembly of a pseudopodium by rearrangement of the actin cytoskeleton and overlying membrane.

Genes annotated directly (2):
- Ccl5 (C-C motif chemokine ligand 5): involved in, ISO
- Klhl41 (kelch-like 41): involved in, ISO

Further genes annotated to more specific terms (1):
Srgap2

Identifier: GO:0031269
Synonyms: pseudopodium extension
Parent terms: is a pseudopodium organization; is a plasma membrane bounded cell projection assembly
Child terms with annotated genes: extension of a leading process involved in cell motility in cerebral cortex radial glia guided migration (1)
